Organism: Homo sapiens
Source: ChEA3 tissue library, circulatory
Content: genes co-expressed with the factor in samples of this tissue

Co-expressed genes (300):
ZNF525, OGFRL1, PTPN3, ZNF850, RBM39, HCAR1, CSPP1, TMEM161B, PAXBP1, MRPS30, CRB3, ZFP30, DNAH14, FAM133B, ZNF675, PPHLN1, DHRS2, SPIRE2, TYW5, AMN1, ZNF320, ZNF736, TRMT10B, GTF2H2, MALT1,
CASP8, LMX1B, ZNF347, U2SURP, SIAH1, ESCO1, CCDC66, WHAMMP3, ZNF519, SYTL1, RAD1, CCL28, CYRIB, KCNB1, ZNF829, TMEM40, MRE11, ATG10, ZNF283, GCC2, YAF2, DNTTIP2, TUT4, GFI1B, ZNF585A,
METTL6, RP11-551L14.4, OTULIN, MTO1, CYP27C1, MACROD2, ALG11, ZNF141, LSM8, GPR63, TAF4B, HOOK1, FNBP4, WDR72, RALGAPA1, ANKUB1, IQCB1, BRAF, SLC38A9, LLPH, BCAS4, OR7D2, SETD2, CCNH, ZNF644,
NDUFAF5, CENATAC, PTGR2, CEP162, CEP83, DZIP3, ANKRD44, ZNF461, UNC13C, ZNF549, DENND1B, CHMP4C, RBAK, CYLD, TRIM52, HLA-L, SCAPER, ZFP82, MRPS17P1, PAXIP1, MFSD6, SH2D3A, BDP1, ANKRD18A, CCNT2,
ZNF639, FAM135A, UGT8, FGFR1OP2, ZNF813, CPN2, KIF5C, KTN1, TUBB4A, TBC1D31, MYO5B, C2orf92, ZNF765, CEP135, ZNF611, TRAPPC6B, CCT6A3P, SIRT1, FAM184A, CEP295, KRIT1, STXBP3, HNF4G, PIGH, RSBN1L,
ZNF225, MIER1, TMEM67, ZBTB24, ERBIN, RHEX, USP15, ZNF331, ANKAR, MOB3B, IQANK1, TPM3P9, GOLGA2P5, NUP210, ZNF701, STRBP, TLCD3B, SCLT1, MCOLN3, KIAA0586, CWF19L2, EED, LPO, BEAN1, SPN,
PTPN2, RASEF, ZNF681, LAT2, ERVK3-1, GPBP1, PLEKHG4B, GABPB2, RAB11FIP4, CATSPERB, PCBD2, CCL22, CMSS1, RP11-347C12.1, PRSS27, USP16, SLF1, CEP350, RBM28, TRNT1, ARL13B, ANKRD36, HMGN2P46, PTBP2, RP11-332O19.2,
SFMBT1, SLC15A2, RAB3IP, C3orf62, SFMBT2, BCLAF3, HAP1, AHI1, MLF1, CCDC7, PPP2R5C, DNAJC21, IVNS1ABP, C6orf163, DSC2, GPR82, SOD2, P2RX5, ZNF554, LARP1B, SIDT1, SLTM, GCFC2, ZNF197, TESPA1,
ANKRD12, ZNF587B, RNF125, ASCC1, STK4, ZRANB3, SENP6, THOC2, CEP95, CFAP74, CRLF3, CCDC91, CTD-2206N4.4, EPC1, PRRG4, ZNF555, AKAP9, BARD1, ARHGAP15, PLBD1, CCDC150, PPP5D1P, C2orf15, TYW3, ZNF655,
SPIB, ACADSB, DELEC1, KIF6, SMIM18, PLGLB1, PTCD3, MED9, ZFP42, MCTP2, UPP1, KIAA2012, SCIMP, OGA, DSG2, FAM153B, BDH1, ZNF766, AC093642.5, C2orf81, ZIK1P1, CATIP, KRR1, ARAP2, NWD1,
DDX50P1, ZNG1B, DNAJC2, GUSBP2, WAPL, GCSAML, ZNF81, ZNF217, PTH2R, HUNK, EPC2, OXNAD1, CLHC1, ARHGAP8, RP11-153I24.5, RP11-369K16.1, KCNAB2, DDX18, RP11-64D22.1, MCOLN2, GOLGB1, ZNF136, B3GALT5, PPM1B, KCTD18,
EML4, AREG, ITGB3BP, PAG1, SLC14A2, C2CD3, MAP3K2, SACK1F, ZNF788P, HINFP, COA1, XKR9, HORMAD1, AFTPH, TNFAIP2, PPP2R2B, MYSM1, ELF3, IRS2, RP1-76C18.1, FCAR, ZNF615, JMJD1C, ACAP1, THAP5

Transcription factor: ZNF131 (zinc finger and BTB domain containing 35)
